# Alobar Holoprosencephaly

Organism: Homo sapiens
Source: Harmonizome dataset DisGeNET Gene-Disease Associations
Set type: disease
Association: gene-disease associations curated from genetic association studies
Measurement: genetic association by data aggregation from genome-wide association and other genetic association studies

Genes (16):
- KMT2D (lysine methyltransferase 2D)
- PTCH1 (patched 1)
- GLI2 (GLI family zinc finger 2)
- CRIPTO (cripto, EGF-CFC family member)
- SIX3 (SIX homeobox 3)
- TWSG1 (twisted gastrulation BMP signaling modulator 1)
- DLL1 (delta like canonical Notch ligand 1)
- ZIC2 (Zic family zinc finger 2)
- FGF8 (fibroblast growth factor 8)
- SHH (sonic hedgehog signaling molecule)
- GAS1 (growth arrest specific 1)
- DISP1 (dispatched RND transporter family member 1)
- CDON (cell adhesion associated, oncogene regulated)
- TGIF1 (TGFB induced factor homeobox 1)
- NODAL (nodal growth differentiation factor)
- FOXH1 (forkhead box H1)

Link: https://www.disgenet.org/browser/0/1/0/C0431363
